atrial cardiac muscle cell development (GO:0055014)
Homo sapiens, miEAA, GO Annotations indirect mature

microRNAs (18):
hsa-miR-1538 hsa-miR-1908-5p hsa-miR-26a-5p hsa-miR-26b-5p hsa-miR-324-5p hsa-miR-3622b-5p hsa-miR-4493 hsa-miR-4745-3p hsa-miR-4747-3p hsa-miR-4747-5p hsa-miR-5196-5p hsa-miR-555 hsa-miR-6126 hsa-miR-615-3p hsa-miR-663a hsa-miR-6787-5p hsa-miR-6820-5p hsa-miR-6881-5p
